Organism: Homo sapiens
Source: ChEA3 tissue library, breast
Content: genes co-expressed with the factor in samples of this tissue

Co-expressed genes (300):
DGKE, MRTFB, USF3, ARID2, UBN2, ATAD2B, DYRK1A, DTNA, SIN3A, HERC1, MTMR3, RAB21, VPS13B, LARGE1, PHC3, RAB11FIP4, MCM9, PLCB1, CIPC, HELZ, MON2, TRPM7, CCDC63, ZNF429, NCOA1,
CCDC170, ACTR3C, SP1, PLEKHF2, ZMYM2, CHD6, ZNF254, MYO5C, DMXL2, STRBP, USP3, ZNF33B, POGZ, HIPK1, SPPL2A, SPOPL, RP11-248C1.3, SETDB1, TBC1D30, FGD2, ATP9A, PEX1, ERBB3, RALGPS1, ZNF75D,
ZBTB37, SH3BP5, TBC1D5, MED13, ATXN7, AFTPH, ZNF280D, GRHL2, RP11-274B21.1, RALGAPA1, ALMS1, MSI2, DENND2D, ZNF107, ZNF41, ZNF33A, PPM1H, INO80D, PIK3R3, LRRC37A16P, NCOA2, PATJ, ZNF736, SYTL2, RUNDC3B,
SH3YL1, CGN, ZNF780B, SNX29, USP6, TMEM150C, SMIM14, ICA1, ULK2, MGA, MAP3K2, ARSG, SFMBT2, ASH1L, USP30, RNF115, ZNF160, SENP6, EPB41, P2RX4, NBEA, SPICE1, ACSS3, ZFP62, TET2,
LUZP2, BSN, ZNF708, TOGARAM1, RPL12P11, NHLRC3, CDYL2, SPATA13, BRWD1, DNAH17, RAB3IP, ZNF681, GARNL3, PBX1, ZMYND11, CD4, TAF1, MDM4, ZSWIM5, GTF2IRD2B, ZNF117, WDR5B, ALDH5A1, ZNF141, XRN1,
OCLN, ZNF813, CNOT2, ZKSCAN1, APPBP2, ATOSA, ZNF43, AKAP5, CCNT2, GPATCH2L, ZNF630, ARNT, ZNF623, SRRM4, ATXN7L3B, ZSCAN25, SOX3, DDX17, DICER1, KMT5B, ZDHHC21, TULP4, ZNF24, LATS1, PRKAB1,
ZNF761, CDC50B, NCOA3, EPB41L5, STX17, RP11-43F13.1, SMARCA2, TRIM24, SECISBP2, ARSD, FCHSD2, TDRD5, NHSL2, ZNF28, PTPN4, LDLRAD4, R3HDM2, USP15, TRIQK, TBC1D9, ZNF140, RHBG, SYNJ2BP, MGAT4A, KANSL1,
PRR14L, ZNF84, RGPD6, LRIG2, HACD3, DEPDC5, PAIP2B, TRPS1, SLC24A1, DMXL1, SCAF11, DDX6, RP11-814E24.3, ARF1P3, ZFP14, LONRF2, DOCK8, RNF130, MBD5, NEBL, TBCK, EPC1, RPL36AP33, PARP6, MAFA,
CASTOR3P, DAZAP2, REL, ABAT, MTATP6P14, RP11-437B10.1, HCAR1, HEATR5B, ZFP3, ZNF217, RP11-382A20.3, ATG2B, CREBBP, HECW2, SYNPO2, KLHL24, ELF1, SCN2B, AP1G1, PPP2R2B, LIN7A, HOMEZ, SLC9A2, SLC22A25, FUT9,
MRPS17P1, TOP2B, C9orf152, ZNF253, RASGRP1, KIAA0232, GABPB1, SIGLEC1, RP11-320P11.1, SNX27, PRDM10, ZNF774, RP11-767C4.1, RP4-673D20.3, BICRAL, TLK2, BCAS3, RNF43, ATF7IP2, SCAF8, KDM5B, CD300C, GPR160, ABCG1, REM2,
WDR73, CD101, NR2C2, SLC29A4P1, PPFIBP2, FAM120AOS, CCM2L, ELK4, KCTD18, FAM117B, ZC3H11A, ZSCAN2, CEP350, USP37, OR8D2, TRGV5P, CA5B, PCDHB16, CCDC162P, DUSP16, SHANK2, CHCHD4P5, NBPF1, SYK, CCSER1,
FREM2, MLYCD, FOXA1, SMG1, SPIDR, COG3, MARCHF1, TMCC1, OR6L1P, RP11-374M1.10, CTD-2245F17.3, GPHB5, BPTF, TSEN2P1, RABGAP1, MYBPC3, ZNF572, LRRC37B, TBX4, ZHX2, SLC38A1, DMTF1, OR13J1, ZNF564, ANGEL1

Transcription factor: ZNF641 (zinc finger protein 641)
